Organism: Homo sapiens
Source: miEAA, miRTarBase mature

microRNAs (4):
hsa-miR-6869-5p, hsa-miR-3120-3p, hsa-miR-8081, hsa-miR-8055

microRNA set: COX5B
